Organism: Rattus norvegicus
Source: Reactome, Enrichment Map gene sets
Note: members projected from human orthologs

Genes (19):
Anapc1, Anapc10, Anapc15, Anapc16, Anapc2, Anapc4, Anapc5, Anapc7, Bub1b, Cdc16, Cdc20, Cdc23, Cdc26, Cdc27, Mad2l1, Ube2c, Ube2d1, Ube2e1, Ube2s

Pathway: Inhibition of the proteolytic activity of APC C required for the onset of anaphase by mitotic spindle checkpoint components
Identifier: 10184411
